Organism: Danio rerio
Source: Gene Ontology annotations
Aspect: biological process
Evidence codes: IMP mutant phenotype

Genes annotated directly (1):
- zeb1a (zinc finger E-box binding homeobox 1a): acts upstream of or within, IMP PMID:28049660

Further genes annotated to more specific terms (13):
apela, apln, bace2, cdh1, csf1ra, efna5b, epha3, kcnj13, kita, lmln, ltk, mapkap1, psenen

GO term: tissue migration
The process in which the population of cells that make up a tissue undergo directed movement.
Identifier: GO:0090130
Parent terms: is a multicellular organismal process
Child terms with annotated genes: mesoderm migration involved in gastrulation (3); epithelium migration (11)
